46,XX testicular difference of sex development
Homo sapiens, Orphanet rare diseases and associated genes

A rare difference of sex development (DSD) associated with a 46, XX karyotype and characterized by male external genitalia, ranging from normal to atypical with associated testosterone deficiency.

Identifier: ORPHA:393
Parent terms: is a 46,XX disorder of gonadal development; is a Male infertility due to gonadal dysgenesis; is a Rare disorder potentially indicated for kidney transplant

Associated genes (5):
- NR0B1 (nuclear receptor subfamily 0 group B member 1): role in the phenotype, PMID:28483799
- SOX3 (SRY-box transcription factor 3): disease-causing germline mutation(s) (gain of function), PMID:21183788 PMID:22678921
- SOX9 (SRY-box transcription factor 9): disease-causing germline mutation(s), PMID:24140641
- NR5A1 (nuclear receptor subfamily 5 group A member 1): disease-causing germline mutation(s) (loss of function), PMID:27490115
- SRY (sex determining region Y): disease-causing germline mutation(s), PMID:20301589
